microRNA set: clathrin-coated endocytic vesicle membrane
Species: Homo sapiens
Database: miEAA, miRPathDB GO Cellular component mature

microRNAs (2):
- hsa-miR-381-3p
- hsa-miR-199a-5p
